# ATG19

Organism: Saccharomyces cerevisiae
Source: YeastEnrichr library PPI Hubs BioGRID 2018
Set type: interaction partners of the named gene

Genes (52):
KIN1 CCR4 ATG19 MKK1 PHA2 HRR25 EFT2 HSC82 ATG16 TFB1 ATG11 RAD53 ISU1 TOS3 PAM16 CRM1 PKH2 UME6 MEK1 FRK1 NAB2 GLR1 TRS33 SRP1 SMC5
ATG8 IRE1 ATG5 ATG1 SSB1 PHO85 PKH3 APE4 YPK2 KIN2 UBC PFK2 SSC1 DHH1 APE1 YAR010C DUN1 MXR2 SSA2 CDC19 PAB1 CTK1 ATG12 AMS1 PTK2
UBP3 SOG2
